BL3443 (NDC80)
Homo sapiens, Harmonizome dataset NURSA Protein Complexes

Set type: protein complex
Association: protein-protein complex associations by identification of protein in complex recovered using IP-MS
Measurement: protein complex by immuno-precipitation followed by mass spectrometry

Genes (70):
- PARP1 (poly(ADP-ribose) polymerase 1)
- MYH9 (myosin heavy chain 9)
- DDB1 (damage specific DNA binding protein 1)
- TADA3 (transcriptional adaptor 3)
- UBQLN1 (ubiquilin 1)
- GTF2I (general transcription factor IIi)
- FLNA (filamin A)
- HSPA6 (heat shock protein family A (Hsp70) member 6)
- SPACA7 (sperm acrosome associated 7)
- EEF1G (eukaryotic translation elongation factor 1 gamma)
- RPL14 (ribosomal protein L14)
- ZZZ3 (zinc finger ZZ-type containing 3)
- PHGDH (phosphoglycerate dehydrogenase)
- HNRNPU (heterogeneous nuclear ribonucleoprotein U)
- ACTG1 (actin gamma 1)
- DDX39A (DExD-box helicase 39A)
- ARHGEF1 (Rho guanine nucleotide exchange factor 1)
- HSP90AA1 (heat shock protein 90 alpha family class A member 1)
- TUBB (tubulin beta class I)
- HSPA8 (heat shock protein family A (Hsp70) member 8)
- TUBA1C (tubulin alpha 1c)
- ACTL6A (actin like 6A)
- HDAC1 (histone deacetylase 1)
- TUBB2A (tubulin beta 2A class IIa)
- TOP2A (DNA topoisomerase II alpha)
- GLOD4 (glyoxalase domain containing 4)
- SF3B3 (splicing factor 3b subunit 3)
- HSPA1L (heat shock protein family A (Hsp70) member 1 like)
- NDRG1 (N-myc downstream regulated 1)
- LMNA (lamin A/C)
- TUBA3E (tubulin alpha 3e)
- DSP (desmoplakin)
- EEF1A2 (eukaryotic translation elongation factor 1 alpha 2)
- ACTG2 (actin gamma 2, smooth muscle)
- RUVBL1 (RuvB like AAA ATPase 1)
- RPLP0 (ribosomal protein lateral stalk subunit P0)
- MKI67 (marker of proliferation Ki-67)
- CLTC (clathrin heavy chain)
- RPSA (ribosomal protein SA)
- JUP (junction plakoglobin)
- HCFC1 (host cell factor C1)
- DAP (death associated protein)
- ANKRD45 (ankyrin repeat domain 45)
- EP400 (E1A binding protein p400)
- TUBB6 (tubulin beta 6 class V)
- VIM (vimentin)
- TRIP13 (thyroid hormone receptor interactor 13)
- XRCC6 (X-ray repair cross complementing 6)
- MAPT (microtubule associated protein tau)
- H4C1 (H4 clustered histone 1)
- EEF1A1 (eukaryotic translation elongation factor 1 alpha 1)
- NDC80 (NDC80 kinetochore complex component)
- TMPO (thymopoietin)
- NUDCD3 (NudC domain containing 3)
- HSPA5 (heat shock protein family A (Hsp70) member 5)
- HSPA2 (heat shock protein family A (Hsp70) member 2)
- MIR1-1HG (MIR1-1 host gene)
- PTBP1 (polypyrimidine tract binding protein 1)
- HSPA1B (heat shock protein family A (Hsp70) member 1B)
- EIF3C (eukaryotic translation initiation factor 3 subunit C)
- NUMA1 (nuclear mitotic apparatus protein 1)
- HSP90AB1 (heat shock protein 90 alpha family class B member 1)
- SNRPA1 (small nuclear ribonucleoprotein polypeptide A')
- DSG1 (desmoglein 1)
- TUBB4B (tubulin beta 4B class IVb)
- RUVBL2 (RuvB like AAA ATPase 2)
- EIF4A3 (eukaryotic translation initiation factor 4A3)
- DARS1 (aspartyl-tRNA synthetase 1)
- UBQLN4 (ubiquilin 4)
- RFC4 (replication factor C subunit 4)
